THERAPEUTIC STEROID HORMONE
Homo sapiens, Harmonizome dataset DGIdb Drug Targets 2026

Link: https://dgidb.org/results?searchType=drug&searchTerms=THERAPEUTIC STEROID HORMONE
Set type: drug
Association: protein-drug associations by data aggregation and curation
Measurement: association by data aggregation

Genes (7):
TOB1, PHB2, SRY, GTF2B, CD9, SNAP25, NOS2
